ZNF16 (zinc finger protein 16)
Homo sapiens, ChEA3 tissue library, brain

Content: genes co-expressed with the factor in samples of this tissue

Co-expressed genes (300):
HYAL1 AC003005.4 E2F6P1 ANKRD10 KLHL28 EFCAB3 ZNF286A TCF23 SLFN12L HTRA4 RDH16 G6PC1 PPIAP25 ZNF286B DELEC1 PDE6A LSM12 UGT1A1 LDHAL6CP CYSLTR2 HCAR1 NIBAN3 THRAP3 OCLN RP11-286N22.8
F2RL3 SRSF6 NUDT19 RP5-882O7.1 TNFRSF9 IAH1 TECRL LY9 MCOLN3 TOB1 RP1-76C18.1 LRRC74B GALR1 RP11-568K15.1 CTCFL TMEM236 AL365202.1 AP002962.1 CLEC17A PARP15 RPS27P5 SPATA6L CASP14 ACTR6P1 PTBP2
AC008072.1 RP11-153M7.3 CSNK1A1 RP11-460G11.2 TRA2A ZMYND19P1 CASP2 MDM4 NLRP12 LCLAT1 RP11-386I23.1 NXNL2 PINLYP TPH2 AKR1B15 FAM76A RP5-1000K24.2 CATSPERB SLX4IP ZNF969P CNOT9 GGT6 PKD1L2 OR2B6 MIER1
IQANK1 RP11-307A17.2 AASS MTPAP SRSF10 CTC-359D24.3 LINC02898 NCMAP MZB1 AMD1P4 RP11-203I2.2 HMGN2 CKS2 SCUBE3 PSMB5 RP11-455G16.1 RP11-490K7.4 CABP4 GTF2IP7 AC133141.1 C4orf36 NUP107 TMPRSS4 SACK1F RP11-515E23.1
CTD-2554C21.2 CIROZ GSG1 C1orf56 RP11-646I6.3 PSMA2 NOX5 XRRA1 SLC22A25 PTPN7 IKZF3 CYP1A2 STMND1 SUCLG2P4 ACCS C4BPB DDX47 IYD TMEM209 HSD17B2 MAPK1IP1L NHSL1 UGT2A1 DUOX2 NOSTRIN
CRX KDM5B SRSF3 DCLRE1C EXOSC8 BAG4 NDC80 IL12RB1 SLC5A1 PRRG4 TRAPPC3L ATP8B3 KIR3DX1 HEATR4 ZC3H11D TMEM105 SDR42E1 CHD7 ZNF135 ACSM2A FAM47C ZNF526 GYG2P1 TIGD1 UBE2Q2P2
ACTR3C ARID2 PATE4 C6orf132 NANOG EYS SH2D6 RP11-44F14.1 HELB STK31 CA5B ALPK1 NBPF19 WNK3 LDLRAD1 MYOM3 TEX35 APELA TOR1AIP2 LBR DPYSL2 RAD52 TMEM154 SET KAT6B
EIF4E HSPBAP1 FCAR COLEC11 ERVMER34-1 PCBD2 TRDMT1 RP11-484L7.2 ADAM3A SHISAL2A CTD-2583A14.9 MOCOS CTD-2311M21.2 RP11-58E21.1 RPL30P16 ARL17B CCDC38 OR5AP2 EPPIN CFAP69 TAS2R4 NUGGC WHAMMP3 ADH4 GCSAML
RP3-415N12.1 ST8SIA6 PHIP ZNF284 RP11-749H20.3 SAGE4P STMN1 RP4-635E18.9 RTL10 POU5F2 H2AZ1 REXO1L1P CYB5R5 REST MEIOC TRIM72 ZBTB8B TOGARAM2 SLC30A2 XKR5 OR7D2 PLIN5 CCDC163 NECTIN4 SNX29P2
RP11-626K17.5 KCNE1 GIPR CYP4F8 MYCBPAP ZNF573 TMEM170A ADGRF1 FER1L5 KCNK6 ADGRE2 SPN SLC10A1 SPC24 CHP1 ALG11 PPIP5K2 SIGLEC10 RP11-572P18.1 SLC30A7 LCOR TPTE2P2 CHP2 FANCL CCDC169
BRD8 STRN3 KCNA7 HTN1 NPFFR1 GRM6 CHRM5 SLC5A12 ADNP RANBP17 TSPAN10 FAM117B TRIM73 SEC14L6 SKIDA1 ACVR2A COX6B2 ACKR2 FAM227A RND3 IGDCC4 ACSM2B AP006285.1 AP006285.2 CTD-2206N4.4
ANKLE1 SPATA1 TMEM33 EYA3 ZNF662 CCL28 ANKRD20A19P TRAPPC2 GBP4 RP11-402K9.1 CASP10 IFT88 NBPF14 MARCKSL1P2 CERS5 PPP1CB YWHAQP5 PSMD11 NDUFV2P1 SOX4 AC156455.2 DCUN1D1 POGZ ANP32E WTAP
